Organism: Homo sapiens
Source: ChEA3 tissue library, cervix
Content: genes co-expressed with the factor in samples of this tissue

Co-expressed genes (300):
OR7E53P RPS3AP15 RP11-517A5.6 RP11-101E19.8 RP1-232L24.5 KRTAP4-12 RP11-372K20.1 PRR13P7 RP11-10A2.1 AC079325.5 RSL24D1P9 ELOCP30 RP11-38O14.5 AC019178.2 COX6CP6 OR2L13 RFPL4AP6 SOFU1 RP11-157L3.3 HLA-DRB9 OR6T1 RP11-451H23.2 TMEM185AP1 CCNG1P1 RP5-964H19.2
NUCLEOLINP2 AFM HIGD1AP3 RPL12P23 AC010894.4 RP11-216P16.7 RP11-346J10.3 MRPS16P1 IFIT6P AC097533.1 TRIM43 TRBV7-9 RP11-613G13.1 HMGB1P12 AC092568.1 CTC-326K19.6 RP11-211N8.6 OPRPN RP11-192C21.3 UQCRC2P1 RP11-651J20.1 TUBA3C RP11-34P1.4 RP3-382I10.3 HMGB3P13
RAD1P2 CTD-2014N11.2 RP5-1009N12.1 CSN3 RP11-448N11.2 SRSF1P1 LA16C-60G3.8 GBP7 GPR31 RP11-141P6.1 CALM1P1 RP6-99M1.1 VPS25P1 UBE2Q2P10 ATP5PFP1 RPL31P41 FKBP1AP3 ZNF680P1 RP11-457K10.2 CICP23 AC009506.2 IL1RAPL2 OR1Q1 CTD-2350C19.5 RP11-520P18.1
SEPTIN7P8 RP1-153P14.3 FOXR2 VN2R19P CD177P1 HTR4 AC092106.2 KRT18P32 RP11-195C7.2 RPL7AP38 RPL31P33 AGGF1P3 RP5-1166A24.1 RP11-302K17.3 AC072052.7 SLC9A3P2 PPP1R11P2 BX255923.2 ATP5PBP3 ETF1P3 RP11-5N11.1 RP11-467L19.11 CFL1P7 H2AB2 PRAMEF8
WBP1LP12 XTBD1P3 CTC-661I16.2 OR7E90P RP11-27G13.5 RP11-767C6.1 RP11-719K4.7 RP13-75G22.1 CYP4F32P RSL24D1P1 ALG1L15P CYP51A1P1 KRT16P5 FBXO36P1 SERPINA2 CRYBA4 OR7G1 AC019050.1 AC055733.1 IFIT2 RP11-817O13.1 RP11-68E19.1 CBX1P2 AC006539.3 CTD-2006C1.10
CNTNAP3P5 DYNLL1P7 RP11-518K17.4 RP11-5O23.1 MTND5P9 IFIT1 RP11-777B9.4 ERP29P1 MSMB IFIT1B CT476828.11 CT476828.22 RP11-760D2.10 CMA1 WHR1B SLC25A36P1 AC073091.2 RPS3AP50 MARK3P1 LTA RPS20P1 RP11-1217F2.22 TPT1P3 C1DP3 ZDHHC4P1
EI24P4 RPL7AP57 OR7E19P SUCLA2P2 TFAP2B SOD1P3 SLC32A1 IFIT3 OASL AKR1C6P OR2A13P OR2B2 RP6-159A1.2 DDX60 RP11-680L20.1 RP11-667F9.1 RP3-455H14.1 CTD-2244C20.1 POLD2P1 RPL23AP12 OR51B3P LCE2C ZNF877P MARK2P4 HMGB3P17
RP11-335E8.1 KCNK12 C18orf63 RP11-85L21.5 FAM90A28P RP11-25H11.1 RP11-555H23.1 KRTAP4-9 RPL7P43 CAPNS1P1 HERC5 RP11-240E2.2 OR7C2 PMAIP1 LY6G6C AC104651.2 ZNF75BP CELA3A TOP1P1 RP11-44K6.5 MAPK6P2 TUBB8P6 HNRNPH1P2 OR13Z3P ATP8A2P2
RP11-804H8.5 KRT18P54 USP17L24 USP17L25 USP17L26 GUSBP8 AC006153.3 OR4G1P PTTG2 RP3-400B16.2 NOCT PDYN SIAH1P1 RP5-905H7.10 CTD-2290C23.1 CPLX2 OR8G1 OR8D2 OR2T8 KB-1592A4.16 ILF2P2 MSX2P1 POU5F1P3 ADH5P3 RFPL4A
RP5-984P4.1 CTD-2195M18.2 AC000362.1 SNAI1P1 CTBP2P2 CTB-31N19.4 RP11-481H12.1 RPSAP51 C17orf78 PDLIM1P1 AC002523.1 TNPO1P2 SLC5A4 IFI44 IFIH1 ELOBP1 RP11-167N4.4 CTC-534B23.1 ALB LINC02210 NMNAT1P2 RP11-700P18.1 RP11-115A15.4 RP11-81B23.1 OR51J1
OMD SFTA3 AF038458.4 ATXN3 OR6L2P OR4G4P ZNF299P TRAV38-2DV8 YTHDF1P1 ALDH7A1P1 RP4-641G12.3 RP11-255M6.1 SOCS5P3 STXBP5L OR51I2 MORC4 SLC22A12 RIGI OR52D1 RP11-167H9.1 RPSAP74 RP11-379K17.9 RP13-638C3.6 AQP12A USP17L7
NANOGP4 KRT25 RP11-281O15.5 PARP14 HPRT1P1 COL7A1 AC012066.1 SRP68P2 KYNU MS4A5 SERPINA6 MRPL49P2 FTO RP11-428P16.2 GOLGA6D TIPARP RP11-187E13.3 SLC25A6P5 CLDN5 AC096582.8 RP11-166B14.1 CLTRN KB-1582A10.1 OR51AB1P RP11-456J20.1

Transcription factor: PROP1 (PROP paired-like homeobox 1)
